Gene list: Biliary Stricture
Species: Homo sapiens
Database: Harmonizome dataset DisGeNET Gene-Disease Associations
Link: https://www.disgenet.org/browser/0/1/0/C0597984
Set type: disease
Association: gene-disease associations curated from genetic association studies
Measurement: genetic association by data aggregation from genome-wide association and other genetic association studies

Genes (16):
KIF2C, HOXB7, MMP2, KRAS, FOXM1, POMC, IL10, IFNG, CCR5, HRAS, LEF1, TP53, NEK2, IGF2BP3, BIRC5, NR1I2
